Phenotype: penis prolapse
Species: Rattus norvegicus
Database: Rat Genome Database, Mammalian Phenotype annotations
Description: inability to withdraw the penis into the prepuce (the fold of skin covering the glans penis), other than a paraphimosis; not to be confused with phimosis
Identifier: MP:0009105
Synonyms: penial prolapse; penile prolapse
Parent terms: is a abnormal penis morphology

Genes whose perturbation gives this phenotype (1):
- Mecp2 (methyl CpG binding protein 2): PMID:27313794
